Organism: Mus musculus
Source: Rat Genome Database disease ontology annotations
Evidence codes: IAGP association of genotype and phenotype; ISO sequence orthology

Genes annotated directly (7):
- Atr (ataxia telangiectasia and Rad3 related): IAGP from MouseDO; ISO from ClinVar PMID:25741868
- Atrip (ATR interacting protein): IAGP from MouseDO
- Cdk5rap2 (CDK5 regulatory subunit associated protein 2): ISO PMID:26436113
- Cep152 (centrosomal protein 152): ISO from ClinVar PMID:21131973
- Cep63 (centrosomal protein 63): IAGP from MouseDO
- Cpap (centrosome assembly and centriole elongation protein): IAGP from MouseDO
- Nin (ninein): ISO from ClinVar PMID:28492532

Further genes annotated to more specific terms (6):
- Cep295 (centrosomal protein 295)
- Dna2 (DNA replication helicase/nuclease 2)
- Nsmce2 (NSE2/MMS21 homolog, SMC5-SMC6 complex SUMO ligase)
- Pcnt (pericentrin (kendrin))
- Rbbp8 (retinoblastoma binding protein 8, endonuclease)
- Traip (TRAF-interacting protein)

Disease: Seckel syndrome
A syndrome characterized by intrauterine growth retardation and postnatal dwarfism with microcephaly and intellectual disability.
Identifier: DOID:0050569
Synonyms: bird-headed dwarfism; Harper's syndrome; microcephalic primordial dwarfism; SCKL; Virchow-Seckel dwarfism
Parent terms: is a autosomal recessive disease; is a syndrome; is a Multiple Abnormalities
Child terms with annotated genes: Seckel syndrome 9 (1); Seckel syndrome 6 (1); Seckel syndrome 1 (3); Seckel syndrome 10 (1); Seckel syndrome 8 (1); Seckel syndrome 4 (1); Seckel syndrome 7 (1); Seckel syndrome 5 (1); Seckel syndrome 2 (2); Seckel syndrome 11 (1)
